Organism: Homo sapiens
Source: Enrichr library Rummagene transcription factors
Set type: gene sets mined from supplementary tables of open-access papers
Resource: https://rummagene.com/

Genes (14):
ARC DUSP5 EGR1 FOS GRIN2A IRS2 MAFK NR4A1 NR4A2 NR4A3 OTUD7A PIM3 RASL11A TAF5L

Gene set: PMC3329558-pone.0035119.s005.xlsx-EGR1 In HVC-Unnamed 1 EGR1
Study: PMC3329558
